Organism: Mus musculus
Source: MSigDB 2026.2.Mm, Mammalian Phenotype Ontology

Members (7):
Foxh1, Tmem67, Drc1, Dnah5, Dnah11, Gas8, Odad3

Gene set: MP_SITUS_INVERSUS_WITH_LEVOCARDIA
situs inversus of thoracic and abdominal viscera with the heart remaining normally situated on the left; usually associated with congenital cardiac abnormalities such as transposition of the great vessels and/or spleen defects including asplenia or polysplenia
Exact source: MP:0011253
